pseudohypoparathyroidism type 1B
Homo sapiens, GenCC gene-disease validity submissions

Identifier: MONDO:0011301

Genes (3):
- GNAS (GNAS complex locus): strong (autosomal dominant, Genomics England PanelApp); supportive (autosomal dominant, Orphanet)
- GNAS-AS1 (GNAS antisense RNA 1): limited (unknown, Labcorp Genetics (formerly Invitae)) PMID:15592469 PMID:22378814; limited (autosomal dominant, PanelApp Australia) PMID:15592469 PMID:22378814
- STX16 (syntaxin 16): strong (autosomal dominant, Ambry Genetics); strong (autosomal dominant, Labcorp Genetics (formerly Invitae)) PMID:15537666 PMID:17651445; supportive (autosomal dominant, Orphanet); strong (autosomal dominant, PanelApp Australia) PMID:1456170 PMID:15579741
